Transcription factor: GLIS3 (GLIS family zinc finger 3)
Species: Homo sapiens
Database: ChEA3 tissue library, lung
Content: genes co-expressed with the factor in samples of this tissue

Co-expressed genes (299):
ABCC2, AKR1C2, ABCC3, MTUS1, DNM1, AC004022.8, DNHD1, LGSN, SNX18P3, NBEA, ACACA, AOPEP, ANKRD18A, PDE8A, AKR1C1, DUXAP9, MYO1E, ADAMTS10, RP11-470B22.1, NFAT5, RP11-274J7.3, CTD-2571E19.3, LDHAL6B, SLCO1B3, JAKMIP3,
SLCO1C1, GPR135, EHBP1, RP11-367O10.1, RP11-357E16.1, SYNE2, NPIPB9, BMS1P22, OR13H1, KIAA0319, TBC1D8, TAS2R3, CDY5P, CDY9P, KYNU, SLC23A2, NBPF22P, MAMDC4, AC018463.4, OR13K1P, MARCKSL1P1, NDUFS5P1, CTD-2146O16.1, RAB11FIP1P1, SF3A3P1,
RP11-241F15.10, ASIC3, VPS13A, RP11-385D13.1, ARHGEF28, IGF1R, TBX18, MTCL1, SNX18P12, AP000769.1, ANKRD18B, AL589743.1, GABRE, HERC2P2, DENND11, HEATR5A, CPEB2, SMG1P5, PAPPA, CNTNAP3P2, BP-21264C1.1, RP11-426K3.1, AC073109.2, SNX18P13, NDUFB4P2,
MID1, ZNF507, SMG1, CTD-2010I16.1, LRRC37A2, CPLANE1, ZNF658B, OR1AA1P, CNTNAP3, RP11-241F15.1, RALGAPA1P1, SCAND3P1, RP11-419L9.1, ST6GAL2, RNF213, TYRO3P, DGKD, RP5-862P8.2, SNX18P1Y, RP3-406A7.5, KCTD9P1, RP3-407E4.3, RP1-154J13.2, AHNAK2, PROB1,
FGD6, RBM17P2, PARD3, GEN1, USP34, BIRC6, IFNE, TAS2R50, ALDH7A1P1, AGGF1P2, MAP7, SLC23A1, LHX4, HAVCR1, TAS2R19, SNORC, NTRK3, HERC2, RP11-392E22.9, PDZD8, MTND5P19, KANSL1, SLC22A5, RP5-1049G16.4, EID3,
GGT1, AGFG1, RP11-219A15.1, NANOGP6, RP11-496I2.5, SLFNL1, CNTNAP3B, ANKRD20A5P, HHIPL2, RP11-619A10.1, AADACP1, FLVCR1, AC112229.1, ALOX12P2, EIF3FP1, DMXL2, PCDHA8, NCOA3, ANXA4, SRC, THSD4, TRPM7, MC1R, RP3-407E4.4, TM4SF20,
COL7A1, TAS2R20, NRCAM, BX004987.1, DDI1, PDE4D, CASTOR3P, TRPV1, AC007742.3, ELOCP26, VPS13C, PSMD10P1, RP11-757O6.6, ZNF442, SLC45A4, TCEA1P3, C5, CSPG4P11, SLCO1B1, CA12, SPDYE16, GGT8P, RP11-745H7.1, SMG1P3, PLD1,
RPL6P7, RPL31P20, SMAD2, PON1, RP11-343C2.10, GRAMD1A, SNX18P10, PDE8B, VMP1, RP11-545J16.1, MZF1, HKDC1, MYO18A, NF1, FBXO22, NPEPPS, PDE10A, FBXW10B, STAG3, MED28P6, RP11-513D4.1, RP11-289A15.1, LRRC37A4P, ABCC1, SPATA31G1,
SNX18P25, DDX18P5, ZNF780B, MLPH, NUTM2A, BIRC7, PPP1R9A, NPY4R, ZNF609, AC003989.4, ZNF518A, SLC22A3, SLC7A11, PCDHA6, PPARGC1A, PON2, PDXK, PDE3A, RBM17P3, RAD50, HECTD4, GABRB3, KIF12, RP11-767L7.1, PON3,
RP11-56B16.2, TNS3, AADAC, ZNF207, ZNF75BP, LGR4, SLC34A3, PHKA2, AMH, SEMA4G, TAS2R63P, GPT, GAPDHP16, KIAA1549, HNF1A, KIFC3, KRT8P43, LPGAT1, YBX1P7, RPL3P6, SETD5, NKAIN4, ANKRD36, OR5AW1P, OR11H3P,
TAS2R46, SREK1, USP40, RP3-407E4.2, MAPK6P3, LAMA5, RP11-30L15.4, CSGALNACT1, WDR72, AMIGO2, FSCN2, STEAP2, ARSL, SNX18P7, RP11-98J23.1, ICE2, RPL12P20, RIMKLB, RP11-56B16.1, ATP2A2, CYP24A1, MAP3K12, SLCO1B7, BMS1P1, DIP2C-AS1,
FYTTD1P1, RHPN2, CLDN20, C2orf72, MEGF8, STAG3L5P, CYP4F12, FBXO17, FBXW8, RNF103, NKPD1, CYB5B, ZZEF1, EYA4, PALS2, CYP4F3, SRRM1P3, DCLK2, SHTN1, TMEM184A, PRYP3, FANCC, SPATA20, DOCK5
